Organism: Mus musculus
Source: Gene Ontology annotations
Aspect: biological process
Evidence codes: IBA biological aspect of ancestor; IDA direct assay; IEA electronic annotation; IGI genetic interaction; IMP mutant phenotype; ISO sequence orthology; ISS sequence or structural similarity; NAS non-traceable author statement

Genes annotated directly (13):
- Mllt3 (myeloid/lymphoid or mixed-lineage leukemia; translocated to, 3): involved in, ISS; IEA; ISO
- Lsm11 (U7 snRNP-specific Sm-like protein LSM11): involved in, ISS; IEA; ISO
- Ing3 (inhibitor of growth family, member 3): involved in, NAS PMID:14966270
- Epc1 (enhancer of polycomb homolog 1): involved in, NAS PMID:14966270
- Tlk1 (tousled-like kinase 1): involved in, ISO
- Setd5 (SET domain containing 5): involved in, IMP PMID:27864380; IMP PMID:30455454; IMP PMID:31515109
- Pax7 (paired box 7): acts upstream of or within, IDA PMID:22862948; IGI with Paxbp1 PMID:22862948
- Kat5 (K(lysine) acetyltransferase 5): involved in, NAS PMID:14966270
- Mki67 (antigen identified by monoclonal antibody Ki 67): involved in, IMP PMID:26949251
- Hnrnpu (heterogeneous nuclear ribonucleoprotein U): involved in, ISS; IEA; ISO
- Setd1a (SET domain containing 1A): involved in, IDA PMID:27141965; ISO
- Ssrp1 (structure specific recognition protein 1): involved in, IBA; IEA; ISO
- Tlk2 (tousled-like kinase 2 (Arabidopsis)): involved in, ISO

Complexes and other annotated entities (1):
- Piccolo NuA4 histone acetyltransferase complex: involved in, NAS PMID:14966270

Further genes annotated to more specific terms (21):
5430402P08Rik, Asb7, Baz1a, Cdk1, Cdk2, Cfdp1, Dnmt3l, Elane, Eri1, Eri2, Eri3, Kdm1a, Kmt2a, L3mbtl3, Padi4, Phf2, Phf8, Rlf, Samd1, Tal1, Tpr

GO term: regulation of chromatin organization
Any process that modulates the frequency, rate or extent of chromatin organization.
Identifier: GO:1902275
Synonyms: regulation of chromatin organisation; regulation of establishment or maintenance of chromatin architecture
Parent terms: is a regulation of cellular component organization
Regulates: regulates chromatin organization
Child terms with annotated genes: regulation of heterochromatin organization (17); negative regulation of chromatin organization (14); positive regulation of chromatin organization (3)
